Relations of Homo sapiens PYROXD2 in MSigDB transcription factor motif sets, through Pathway Commons

PYROXD2 has its expression controlled by MAZ.